# U2-type catalytic step 1 spliceosome

Organism: Xenopus laevis
Source: Gene Ontology annotations
Aspect: cellular component
Evidence codes: IEA electronic annotation; ISS sequence or structural similarity

A spliceosomal complex that is formed by the displacement of the U1 and U4 snRNPs from the precatalytic spliceosome; the U2, U5 and U6 snRNPs remain associated with the mRNA. This complex, sometimes called the activated spliceosome, is the catalytically active form of the spliceosome, and includes many proteins in addition to those found in the U2, and U5 and U6 snRNPs.

Genes annotated directly (1):
- yju2.L (YJU2 splicing factor homolog L homeolog): part of, IEA

Genes annotated directly: part of, ISS (4):
rbm8a.L, casc3.L, cwc22.S, rbm8a.S

Identifier: GO:0071006
Synonyms: major catalytic step 1 spliceosome; U2-type activated spliceosome
Parent terms: is a U2-type spliceosomal complex; is a catalytic step 1 spliceosome
